# skeletal muscle hypertrophy

Organism: Mus musculus
Source: Mouse Genome Informatics, Mammalian Phenotype annotations of single-gene genotypes

increase in the bulk size of the skeletal muscle due to cell enlargement

Genes whose perturbation gives this phenotype (10):
- 2310065F04Rik (RIKEN cDNA 2310065F04 gene): 2310065F04Rik<tm1.1Boet>/2310065F04Rik<tm1.1Boet> PMID:32960481
- Dmd (dystrophin, muscular dystrophy): Dmd<mdx>/Dmd<mdx> PMID:8186696; Dmd<mdx>/Dmd<mdx> PMID:26566673; Dmd<mdx>/Y PMID:8186696; 1 more
- Mirc6: Mirc6<tm1.1Mzhu>/Mirc6<+> PMID:26487685
- Mstn (myostatin): Mstn<tm1.1Mgs>/Mstn<tm1.1Mgs> PMID:22318951
- Pabpn1 (poly(A) binding protein, nuclear 1): Pabpn1<tm1.2Gpvl>/Pabpn1<+> PMID:28575395; Pabpn1<tm2.2Gpvl>/Pabpn1<+> PMID:28575395
- Selenon (selenoprotein N): Selenon<tm1Begg>/Selenon<tm1Begg> PMID:23325319
- Sgcg (sarcoglycan, gamma (dystrophin-associated glycoprotein)): Sgcg<tm1Oza>/Sgcg<tm1Oza> PMID:12609501
- Tcf15 (transcription factor 15): Tcf15<tm1Eno>/Tcf15<tm1Eno> PMID:8955271
- Trdn (triadin): Trdn<tm1.2Isma>/Trdn<tm1.2Isma> PMID:19843516
- Trim55 (tripartite motif-containing 55): Trim55<tm1Slbt>/Trim55<tm1Slbt> PMID:18157088

Identifier: MP:0009461
Parent terms: is a increased skeletal muscle size
